Set: XPC
Species: Homo sapiens
Database: Harmonizome dataset Pathway Commons Protein-Protein Interactions
Description: xeroderma pigmentosum, complementation group C. This gene encodes a component of the nucleotide excision repair (NER) pathway. There are multiple components involved in the NER pathway, including Xeroderma pigmentosum (XP) A-G and V, Cockayne syndrome (CS) A and B, and trichothiodystrophy (TTD) group A, etc. This component, XPC, plays an important role in the early steps of global genome NER, especially in damage recognition, open complex formation, and repair protein complex formation. Mutations in this gene or some other NER components result in Xeroderma pigmentosum, a rare autosomal recessive disorder characterized by increased sensitivity to sunlight with the development of carcinomas at an early age. Alternatively spliced transcript variants have been found for this gene. [provided by RefSeq, Mar 2009] (NCBI Entrez Gene Database, 7508)
Link: http://www.ncbi.nlm.nih.gov/gene/7508
Set type: interacting protein
Association: protein-protein associations from low-throughput or high-throughput protein-protein interaction data
Measurement: association by data aggregation

Genes (161):
ABCA1, ADGRV1, AIMP2, APC, ARHGEF17, ARHGEF2, ATM, ATR, AXIN1, BACH1, BANF1, BBS9, CAMSAP2, CAMSAP3, CCDC77, CCNH, CCNT1, CDC14A, CDC42EP1, CDK17, CELF1, CELF2, CETN2, CETN3, CHAF1A,
CHRAC1, CLASP2, CROCC, CSNK1A1, CSNK1D, CSNK1E, CTNNA1, CTNNB1, DDB1, DDB2, DIAPH3, DYNLL2, EIF4G2, ELAVL1, ENKD1, ERCC3, ERCC4, ERI2, FAM110B, FLII, FRG1, FYTTD1, GIPC1, GRIA4, GSK3B,
GTF2H1, H1-4, H2AX, HERC1, HIRA, HLTF, HMGB1, HMMR, HNF1A, HNF4A, HNRNPF, HNRNPH1, HNRNPUL1, HSD17B4, HSP90AA1, HSPA1B, HSPB1, IQCB1, IQGAP3, KLHL40, LAGE3, LARS1, LRRFIP2, LSM3, MAGOH,
MAP2, MATR3, MDM2, MECP2, MSH6, MYBBP1A, MYH2, NARF, NOL8, OGG1, OGT, OTUD4, PCM1, PCMTD2, PCNA, PDCD7, PHF5A, PIMREG, PLEC, POC5, POU5F1, PPIH, PRPF3, PSMD4, PTBP1,
PTBP2, PTBP3, PUF60, PUM1, RAD23A, RAD23B, RALY, RB1CC1, RBM14, RBM4, RBMS1, RNF111, RNPC3, RPA1, RRP36, SACK1D, SACK1H, SACS, SCN3A, SETX, SF3A1, SF3B1, SF3B2, SMAD1, SMARCB1,
SNRNP48, SRRM1, STIP1, SUGP2, SUMO1, SUMO2, SUPT16H, TAF15, TARDBP, TCF20, TDG, TENT4A, TEX15, TMEM33, TMTC2, TOP2B, TP53, TRIM21, TRIM33, TUT7, UBC, UBE4B, UNC45A, UPF1, USP11,
USP7, VIPAS39, VPS33B, WRAP53, XIRP1, XPA, XRCC5, XRCC6, YWHAH, ZMAT5, ZNF512B
